microRNA set: NONHSAG052166
Species: Homo sapiens
Database: miEAA, NPInter precursor

microRNAs (1):
hsa-mir-24-1
